Organism: Homo sapiens
Source: DisGeNET, all sources
Class: Disease or Syndrome

Score 0.3 or more (2):
ITGB3, PLAT

Score below 0.1, mostly text-mined (33):
PLA2G1B, PLA2G2A, PLA2G6, C20orf181, CD14, CD44, VCAN, ACE, ESR1, F2, F2R, F3, GLS, GP1BA, GP5, GPX3, ITGA2, ITGA2B, MMP3, MMP9, P2RY1, SERPINE1, PLG, REN, SOD2,
TFPI, VWF, HPSE, SIRT3, TPSD1, GP6, HPSE2, P2RY12

Disease: Coronary Thrombosis
UMLS: C0010072
